negative regulation of actin filament bundle assembly (GO:0032232)
Mus musculus, miEAA, GO Annotations indirect mature

microRNAs (24):
mmu-miR-129-5p mmu-miR-181a-5p mmu-miR-18a-5p mmu-miR-18b-5p mmu-miR-1955-3p mmu-miR-19b-3p mmu-miR-21a-5p mmu-miR-223-3p mmu-miR-3070-2-3p mmu-miR-3070-3p mmu-miR-30e-5p mmu-miR-340-5p mmu-miR-34b-5p mmu-miR-362-5p mmu-miR-376c-3p mmu-miR-465a-5p mmu-miR-465b-5p mmu-miR-465c-5p mmu-miR-466b-3p mmu-miR-466c-3p mmu-miR-466p-3p mmu-miR-541-5p mmu-miR-590-5p mmu-miR-686
